# glucose 6-phosphate:phosphate antiporter activity

Organism: Caenorhabditis elegans
Source: Gene Ontology annotations
Aspect: molecular function
Evidence codes: IBA biological aspect of ancestor

Enables the transfer of a solute or solutes from one side of a membrane to the other according to the reaction: glucose 6-phosphate(out) + phosphate(in) = glucose 6-phosphate(in) + phosphate(out).

Genes annotated directly (2):
- F47B8.10 (Major facilitator superfamily (MFS) profile domain-containing protein): enables, IBA
- C42C1.19 (MFS domain-containing protein;Major facilitator superfamily (MFS) profile domain-containing protein): enables, IBA

Identifier: GO:0061513
Synonyms: glucose 6-phosphate:inorganic phosphate antiporter activity
Parent terms: is a glucose-6-phosphate transmembrane transporter activity; is a hexose-phosphate:phosphate antiporter activity
